QPCTL (Homo sapiens): relations recorded in curated interaction databases

QPCTL interacts with ACP3 (BioGRID) [PMID 28675297]; AGO3 (IntAct/BioGRID) [PMID 19167051]; AGO4 (IntAct) [PMID 19167051]; ANLN (BioGRID) [PMID 31586073]; APP (BioGRID) [PMID 21832049]; AR (BIND) [PMID 16137620]; ARHGAP26 (IntAct/BioGRID) [PMID 32203420]; ARHGAP42 (BioGRID) [PMID 32203420]; ARHGEF1 (BioGRID) [PMID 32203420]; ARHGEF10L (BioGRID) [PMID 32203420]; ARHGEF16 (BioGRID) [PMID 32203420]; ATF2 (BIND) [PMID 15546613]; AURKB (BioGRID) [PMID 31586073]; B2M (IntAct) [PMID 28169297]; BLVRA (BIND) [PMID 16137620]; C1QBP (IntAct) [PMID 28565870]; C3orf52 (IntAct/BioGRID) [PMID 32296183]; CAMK1 (IntAct/BioGRID) [PMID 32707033]; CAMK1D (IntAct/BioGRID) [PMID 26186194, 28514442, 33961781]; CARM1 (BIND) [PMID 16137620]; CCNF (BioGRID) [PMID 36114006]; CD81 (IntAct) [PMID 32900848]; CDC6 (BIND) [PMID 16109380]; CDK7 (BioGRID) [PMID 36042349]; CDKN2C (BioGRID) [PMID 17353931].
QPCTL interacts with CFH (BioGRID) [PMID 34943047]; CHN2 (BioGRID) [PMID 32203420]; CIT (BioGRID) [PMID 31586073]; CLDN11 (BIND) [PMID 15924147]; COPE (BioGRID) [PMID 27684187]; COX15 (IntAct/BioGRID) [PMID 29128334]; CREBBP (BIND) [PMID 15829968]; CTNNB1 (BIND) [PMID 15829968]; CUL3 (BioGRID) [PMID 35563538]; DCAF7 (IntAct) [PMID 35016035]; DCP2 (BioGRID) [PMID 24778252]; DDRGK1 (BioGRID) [PMID 32807901]; DUSP6 (IntAct/BioGRID) [PMID 31980649]; E2F4 (BIND) [PMID 11799067, 15525513, 15782160]; EP300 (BIND) [PMID 16137620]; ESR1 (IntAct/BioGRID) [PMID 31527615]; ESR2 (BioGRID) [PMID 29509190]; EYA2 (BioGRID) [PMID 27432908]; FAF1 (BioGRID) [PMID 28443643]; FAM13B (IntAct/BioGRID) [PMID 32203420]; FAM20C (BioGRID) [PMID 32149426]; FBP1 (BioGRID) [PMID 32041737]; FBXO6 (BioGRID) [PMID 22268729]; FZR1 (BioGRID) [PMID 33306668]; GSK3B (IntAct) [PMID 17353931].
QPCTL interacts with HDLBP (BioGRID) [PMID 36244648]; HMGA1 (BIND) [PMID 15924147]; HNF4A (BIND) [PMID 14988562]; HSF1 (BioGRID) [PMID 36339263]; INSR (IntAct/BioGRID) [PMID 35384245]; JUN (BIND) [PMID 15546613]; KAT5 (BIND) [PMID 15829968]; KIF14 (BioGRID) [PMID 31586073]; KIF20A (BioGRID) [PMID 31586073]; KIF23 (BioGRID) [PMID 31586073]; KLHL29 (BioGRID) [PMID 24778252]; L1TD1 (IntAct) [PMID 25702638]; LATS1 (BioGRID) [PMID 35941108]; LMBR1L (BioGRID) [PMID 31073040]; LRRK2 (IntAct) [PMID 24947832]; MAD2L2 (BioGRID) [PMID 30022168]; MBD3 (BIND) [PMID 14633992]; MCM5 (BIND) [PMID 16109380]; MECP2 (BIND) [PMID 14633992]; MED1 (BIND) [PMID 16137620]; MYC (IntAct/BioGRID) [PMID 21150319]; NCOA1 (BIND) [PMID 16137620]; NCOA2 (BIND) [PMID 16137620]; NCOA3 (BIND) [PMID 16137620]; NFKB1 (BioGRID) [PMID 27609421].
QPCTL interacts with NOS2 (BioGRID) [PMID 23438482]; NTRK3 (IntAct/BioGRID) [PMID 35384245]; OCRL (BioGRID) [PMID 32203420]; OLFM4 (IntAct/BioGRID) [PMID 32296183]; ONECUT1 (BIND) [PMID 14988562]; ORC1 (BIND) [PMID 16109380]; ORC2 (BIND) [PMID 15910003, 16109380]; ORC4 (BIND) [PMID 16109380]; OTUB1 (IntAct/BioGRID) [PMID 26752685]; PAGE4 (BioGRID) [PMID 32698014]; PEX19 (IntAct/BioGRID) [PMID 26186194, 28514442, 33961781]; POLR1E (IntAct/BioGRID) [PMID 17353931]; POLR2A (BIND) [PMID 15899964]; PRC1 (BioGRID) [PMID 31586073]; PREX1 (BioGRID) [PMID 32203420]; PRKAB1 (IntAct) [PMID 17353931]; PRKN (BioGRID) [PMID 35256949]; PTCH1 (BioGRID) [PMID 26885983]; PTEN (BioGRID) [PMID 31685992]; RAF1 (BioGRID) [PMID 36244648]; RBL2 (BIND) [PMID 15525513]; RC3H1 (BioGRID) [PMID 30209976]; RC3H2 (BioGRID) [PMID 30209976]; RECQL4 (BioGRID) [PMID 29229926]; RNF11 (BioGRID) [PMID 31985874].
QPCTL interacts with RNF2 (BioGRID) [PMID 24457600]; RNF4 (BioGRID) [PMID 29180619]; RNF8 (BioGRID) [PMID 35831895]; RUVBL1 (BIND) [PMID 15829968]; RYBP (IntAct) [PMID 34316702]; SEC63 (BioGRID) [PMID 33957083]; SERPINB13 (BIND) [PMID 15829968]; SNAI1 (BioGRID) [PMID 29331416]; SP1 (BIND) [PMID 15838506]; SPDYE4 (IntAct) [PMID 35016035]; SRF (IntAct) [PMID 35016035]; TAF1 (BIND) [PMID 15899964, 15988478]; TARDBP (BioGRID) [PMID 20020773]; TBP (BIND) [PMID 16137620]; TGOLN2 (BioGRID) [PMID 35696571]; TMED10 (BioGRID) [PMID 35271311]; TP53 (BIND) [PMID 16009130]; TP73 (BIND) [PMID 15893728]; TPTE (BioGRID) [PMID 27432908]; TRIM25 (BioGRID) [PMID 29117863]; UFL1 (BioGRID) [PMID 32807901]; XRCC5 (BIND) [PMID 15910003]; YWHAE (BioGRID) [PMID 20462248]; ZRANB1 (BioGRID) [PMID 35944360].